# GOBP_POSITIVE_REGULATION_OF_VASCULOGENESIS

Organism: Homo sapiens
Source: MSigDB 2026.2.Hs, GO biological process

positive regulation of vasculogenesis

Members (12):
RRAS CEACAM1 KDR ASB4 RAPGEF2 ADM RIN2 RAP1A HIF1AN CD34 TMEM100 DSP

Exact source: GO:2001214
